Organism: Drosophila melanogaster
Source: Gene Ontology annotations
Aspect: molecular function
Evidence codes: IBA biological aspect of ancestor; IEA electronic annotation; IMP mutant phenotype

Genes annotated directly (1):
- Hdc: enables, IMP PMID:8096176; IEA; IBA

GO term: histidine decarboxylase activity
Catalysis of the reaction: L-histidine = histamine + CO2.
Identifier: GO:0004398
Parent terms: is a carboxy-lyase activity
